# APBA3

Organism: Homo sapiens
Source: Enrichr library BioPlex 2017
Set type: proteins that physically interact with the named protein or belong to its complex
Resource: http://bioplex.hms.harvard.edu/

Genes (29):
CPEB1, NECAB3, PKP4, TBK1, SCAI, TAMM41, NFX1, TJAP1, ACSM1, SCAF11, RAPGEF6, CTR9, HIF1AN, MTNAP1, DUSP11, PIP4K2C, GFER, PKN3, IL13RA1, ZKSCAN1, APP, RTF2, PDHA2, FARSB, SLC22A16,
AZI2, CDA, CLSTN1, APLP2
